Organism: Homo sapiens
Source: Enrichr library ARCHS4 TFs Coexp
Set type: genes whose expression correlates most with the named gene across public RNA-seq samples
Resource: http://amp.pharm.mssm.edu/archs4

Genes (299):
ABT1 AC002069.5 AC004076.7 AC004985.12 AC005480.1 AC090958.1 AC092933.4 AC098614.2 AC108448.2 ADAM5 ADAMTS16 AF146191.1 AL021546.6 AL596220.1 ALG1L1P ANAPC16 ANKRD28 ARHGAP18 ARL6IP5 ARMH1 ARNT ASPN ASRGL1 ATP5PBP6 BCORL1
BORCS7 C14orf119 C1QTNF7 C5orf58 CBY3 CCDC81 CCL2 CCT7P1 CEP120 CHRNB1 CIR1P1 CLCC1 CNGA4 COL10A1 COPS8 COX18 CPNE8 CRIPTO3 CRISPLD2 CSPG4P5 CTA-246H3.11 CTBP2P8 CTD-2262B20.1 CTD-2323K18.2 CTD-3092A11.1
CTHRC1 CTSK CWC25 DCHS2 DHFR2 DHRS3 DKK4 DNAJC13 DNAJC16 DNAJC19 DPH6 DRD5 DYNLT3 ECEL1P2 EEF1A1P20 EIF2B1 EIF5P1 ELANE EML4 ERLIN1 ETV6 FAM120B FAM184B FGF10 FGF7
FMO1 FOXF2 FOXI3 FOXO1 FOXS1 GABRP GALNT15 GEMIN5 GET1P1 GGTLC1 GGTLC3 GHC-210E9.2 GIMAP6 GJB7 GLT8D1 GMPR2 GOLM2P1 GPHA2 GPR82 GRAMD4P2 GSKIP GXYLT2 GYPB H2AZ2 HENMT1
HERC1 HGF HIC1 HIGD1B HMGN1P18 HNRNPA1P56 HNRNPA1P58 HNRNPA1P62 HTRA1 HYDIN2 IFITM1 IFITM9P IL27RA IL9R IL9RP3 INHCAP INSYN2A IRS2 ISM1 ITGA10 KANSL1L KCNE4 KCNT2 KCTD7 KCTD9P6
KIAA1958 KIF16B KLHDC9 KLRF2 KRT8P3 LLFOS-48D6.2 LTC4S LUM MAK16 MCTP2 MECR MEDAG MEPE MGST2 MICE MPO MRPS36P1 MS4A3 MS4A5 MTND4P10 MUSTN1 MXRA5Y NCK1 NDUFB4P11 NF1P10
NF1P7 NIFKP6 NPAP1P3 NRARP NSMAF OOEP OSBPL10 OSTC OTUD5 P4HA3 PCDHB11 PCMTD1P2 PDE4DIPP4 PDGFC PDGFRL PHACTR2 PINX1 PLSCR2 PLXDC2 PMS2P2 POGLUT3 POU2F3 PPFIBP1 PPIAP16 PRKCH
PRPH2 PRR5L PRR7 PRRG4 PRSS57 PRTFDC1 PRTN3 PSMA2P1 PTER PYM1 RALGAPA1 RAP2C RARRES2P4 RBMX2 RBMX2P3 RGS16 RLIMP1 RNF6 RNF8 RP11-157L10.1 RP11-272L13.4 RP11-295H24.3 RP11-301M17.1 RP11-309P22.1 RP11-325L12.3
RP11-333A23.1 RP11-334A14.2 RP11-347J14.4 RP11-355K23B.1 RP11-359M6.2 RP11-365H23.1 RP11-392O18.2 RP11-400G3.3 RP11-453E17.3 RP11-463O9.1 RP11-481H12.1 RP11-546B8.1 RP11-566K19.9 RP11-667M19.9 RP11-668G10.2 RP11-6L6.2 RP11-705C15.2 RP11-744D14.1 RP3-363L9.1 RP4-738P11.3 RP4-738P11.4 RP4-800M22.1 RP5-875O13.6 RPL12P2 RPL12P4
RPL12P6 RPL18P11 RPL19P21 RPL21P123 RPL23P10 RPL5P14 RXFP2 SDCBP SENP7 SERPINB10 SESN1 SFR1 SFRP4 SH3RF3 SLC35A1 SLC35D4 SLC66A1LP SLC68A2P SLC7A5P2 SMARCE1P1 SNX2 SPATS2L SPDYE14 SPMIP2 SRGN
STAG3L3 STN1 STPG4 SUOX TBK1 TBXA2R TEX22 TIPIN TMEM121 TMEM35B TMEM87A TMIGD2 TMPOP1 TNFSF13B TRAJ23 TRAPPC6B TRAT1 TRDC TRGV9 TRIM51BP TRMT44 TUBB8P2 TULP2 TXK UBE2G1
UBE2Q2P6 UBQLNL UIMC1 UNC5C USP37 VBP1 VPS26BP1 VRK1 VRK2 WDFY2 WDR83 XAGE2 XX-CR54.1 ZBTB2 ZCCHC9 ZFP57 ZNF287 ZNF432 ZNF525 ZNF566 ZNF660 ZNF696 ZNF774 ZWILCH

Set: RPA4 human tf ARCHS4 coexpression
